pontocerebellar hypoplasia type 7
Homo sapiens, GenCC gene-disease validity submissions

Identifier: MONDO:0013993

Genes (1):
- TOE1 (target of EGR1, exonuclease): moderate (autosomal recessive, Ambry Genetics); strong (autosomal recessive, Labcorp Genetics (formerly Invitae)) PMID:28092684 PMID:34716526; supportive (autosomal recessive, Orphanet) PMID:28092684; strong (autosomal recessive, PanelApp Australia) PMID:28092684; 1 more
